GO term: chromosome
Species: Danio rerio
Database: Gene Ontology annotations
Description: A structure composed of a very long molecule of DNA and associated proteins (e.g. histones) that carries hereditary information.
Identifier: GO:0005694
Parent terms: is a intracellular membraneless organelle
Child terms with annotated genes: nuclear chromosome (59); chromatin (297); condensed chromosome (62); condensin complex (6); origin recognition complex (4); replication fork (27); polytene chromosome (2); cohesin complex (12); Rad17 RFC-like complex (1); Ctf18 RFC-like complex (1); RecQ family helicase-topoisomerase III complex (2); site of DNA damage (33); chromosomal region (105)
Aspect: cellular component
Further genes annotated only to more specific terms: 346
Evidence codes: IBA biological aspect of ancestor; IEA electronic annotation; ISS sequence or structural similarity

Genes annotated directly (5):
- setd7 (SET domain containing 7, histone lysine methyltransferase): is active in, IBA | located in, IEA; ISS
- ints15 (integrator complex subunit 15): is active in, ISS | located in, ISS; IEA
- atr (ATR checkpoint kinase): is active in, IBA | located in, IEA
- sirt2 (sirtuin 2 (silent mating type information regulation 2, homolog) 2 (S. cerevisiae)): located in, ISS
- uvssa (UV-stimulated scaffold protein A): is active in, IBA | located in, ISS; IEA

Genes annotated directly: located in, IEA (185):
nsd1b tox4a ehmt1a irag2 znf1181 ssrp1b si:ch73-368j24.5 ints8 nsd2 si:dkey-14d8.1 gins4 ino80 si:dkey-20i20.2 nabp2 pbrm1l brd4 macroh2a1 zgc:171901 topbp1 hp1bp3 si:dkey-108k21.11 nol6 unm_sa38659 setd5 dnmt1
kmt5b znf770 si:dkeyp-2e4.3 kmt5c tasorb tet1 ercc5 kdm1a tgm8 mcm3ap parp2 chek1 si:dkey-77f5.8 ppp1r10 sycp2l si:ch211-269e2.1 smc2 kdm2bb rad21b setd1a znf410 zgc:173552 hmgb2a zswim7 cenpt
si:dkeyp-2e4.5 stag1b eme2 ubr2 si:dkey-261m9.19 ncapg rbm19 setd1bb mcm2 si:cabz01021428.1 si:ch211-113a14.7 si:ch211-241b2.4 smchd1 zgc:162958 zgc:113343 si:dkey-261m9.11 si:dkey-261m9.6 wapla nfat5b si:ch1073-153i20.5 ccdc86 mre11a stag3 si:dkey-119f1.1 si:cabz01021426.2
adnpb tox4b si:dkeyp-2e4.7 mdc1 smc1a kat5b si:ch211-191d2.2 polr2a smc6 setdb2 si:dkey-23a13.22 hist1h2a4 hist2h2l sin3ab smc4 recql5 ubap2b ssrp1a pole2 si:dkeyp-2e4.2 zmynd11 fbh1 hmgb3a si:dkey-108k21.24 znf1035
si:ch1073-398c20.3 tasora fbxo11b nsd3 nsd1a zgc:173742 stag2b cdca5 xrcc5 polq haspin helq ubap2a top1b actr8 gon4lb ash1l mlh1 si:ch73-40a17.4 znf512b si:ch73-368j24.13 si:dkey-1b17.5 stag1a usp7 si:dkey-1b17.4
sin3aa msl2b zgc:172128 hmgb1b pbrm1 neil3 zgc:174263 si:ch211-113a14.15 ncapd2 kdm1b hist1h2a10 si:ch211-113a14.17 hist2h3c znf512 setd2 helb zbtb4 polr1a tada2a wu:fi42h12 kmt5ab si:dkeyp-53d3.5 mcm3 h2az2a znf990
si:dkey-7l6.3 prkcbp1l si:ch211-113a14.25 dtl zmynd8 nabp1a xrcc4 terf2ip zgc:162962 ehmt2 smc1b h3-3a top1mt znf1167 cramp1 zgc:114046 tet2 tasor2 ubap2l xrcc1 rad51 zgc:174564 hist1h2a5 zbtb38 hist2h3ca1
si:ch1073-159d7.5 msl2a waplb gon4la zgc:162936 ehmt1b tet3 firrm stag2a top3a

Genes annotated directly: located in, ISS; IEA (60):
ufl1, znf143b, ddi2, chd1l, ctps1a, znf830, ddb2, smc5, rad21a, nbn, loxl2b, tonsl, esco2, hormad1, samhd1a, rbbp8, ints6l, rnf2, prdm9, znf143a, tle3a, setd1ba, arglu1b, hdac8, kat2a,
hdac3, aurkb, gcna, adprs, setdb1b, arglu1a, setdb1a, znf76, mei4, fh, kmt5aa, mms22l, pum3, ints7, rcc2, llph, banf1, smarcad1a, nr5a2, sprtn, jade1, carm1, nhej1, suv39h1a, ncoa4,
parp1, smarcad1b, h2ax, loxl2a, uhrf1, hpf1, glyr1, sephs1, wdr82, primpol

Genes annotated directly: is active in, IBA (9):
atm, blm, recql, recql4, rhno1, rrp1, top2a, top2b, trip13
